GO term: regulation of erythrocyte differentiation
Species: Sus scrofa
Database: Gene Ontology annotations
Description: Any process that modulates the frequency, rate or extent of erythrocyte differentiation.
Identifier: GO:0045646
Synonyms: regulation of RBC differentiation; regulation of red blood cell differentiation
Parent terms: is a regulation of myeloid cell differentiation
Regulates: regulates erythrocyte differentiation
Child terms with annotated genes: regulation of definitive erythrocyte differentiation (2); regulation of primitive erythrocyte differentiation (1); negative regulation of erythrocyte differentiation (6); positive regulation of erythrocyte differentiation (21)
Aspect: biological process
Evidence codes: IBA biological aspect of ancestor; IEA electronic annotation

Genes annotated directly (3):
- CDK6 (cyclin dependent kinase 6): involved in, IEA
- HSPA9 (heat shock protein family A (Hsp70) member 9): involved in, IEA
- P4HTM (prolyl 4-hydroxylase, transmembrane): involved in, IBA

Further genes annotated to more specific terms (26):
MAFB, MAPK14, TAL1, GATA1, ACVR1B, ABCB10, MED1, LDB1, ZFPM1, GLUL, HOXA5, ISG15, BRD1, MIMS2, STAT1, STAT5B, KDM1A, INHBA, HMGB2, ZNF16, ETS1, STAT5A, PRKDC, STAT3, ACVR2A,
RHEX
